Hemorrhagic Fevers, Viral
Homo sapiens, Enrichr library DisGeNET

Set type: genes associated with a disease
Resource: https://www.disgenet.org

Genes (29):
- ZNF197 (zinc finger protein 197)
- LAMTOR1 (late endosomal/lysosomal adaptor, MAPK and MTOR activator 1)
- IL6 (interleukin 6)
- ERVK-20 (endogenous retrovirus group K member 20)
- MYD88 (MYD88 innate immune signal transduction adaptor)
- LSAMP (limbic system associated membrane protein)
- TLR3 (toll like receptor 3)
- TLR8 (toll like receptor 8)
- H3P12 (H3 histone pseudogene 12)
- IFNA1 (interferon alpha 1)
- SI (sucrase-isomaltase)
- LAMP3 (lysosome associated membrane protein 3)
- IL1B (interleukin 1 beta)
- CDKN2C (cyclin dependent kinase inhibitor 2C)
- UBE2I (ubiquitin conjugating enzyme E2 I)
- EEF1E1 (eukaryotic translation elongation factor 1 epsilon 1)
- ATRAID (all-trans retinoic acid induced differentiation factor)
- CCL3 (C-C motif chemokine ligand 3)
- ERVW-1 (endogenous retrovirus group W member 1, envelope)
- TFRC (transferrin receptor)
- MMRN1 (multimerin 1)
- TPPP2 (tubulin polymerization promoting protein family member 2)
- IFNA13 (interferon alpha 13)
- TNF (tumor necrosis factor)
- CFL1 (cofilin 1)
- MAFK (MAF bZIP transcription factor K)
- IL10 (interleukin 10)
- MGAM (maltase-glucoamylase)
- DAG1 (dystroglycan 1)
